Compounds and their targets, Probes & Drugs
Organism: Homo sapiens

PD229966: NPSR1 (biochemical pActivity 5.6); NS1 (biochemical pActivity 5.45); ALDH1A1 (biochemical pActivity 4.75)
PD230346: NPSR1 (biochemical pActivity 5.7); HTT (biochemical pActivity 4.65)
PD230096: NPSR1 (biochemical pActivity 5.7); LMNA (biochemical pActivity 5.0); HPGD (biochemical pActivity 4.7)
PD232445: NPSR1 (biochemical pActivity 5.8); ALDH1A1 (biochemical pActivity 5.85); RORC (biochemical pActivity 6.1)
WAY-302161: NPSR1 (biochemical pActivity 6.0)
PD229833: NPSR1 (biochemical pActivity 6.2); ALDH1A1 (biochemical pActivity 6.5)
WAY-330548: NPSR1 (biochemical pActivity 6.3); TSHR (biochemical pActivity 4.4); FTL (biochemical pActivity 4.65)
PD226733: NPSR1 (biochemical pActivity 6.9)
PD242297: NPSR1 (cellular pActivity 7.5)
Indandione derivative 1: NPSR1 (cellular pActivity 7.57)
PMID27788040-Compound-5a: NPSR1 (cellular pActivity 7.75)
Oxazolo[3,4-a]pyrazine derivative 3: NPSR1 (cellular pActivity 8.14)
PMID27788040-Compound-5b: NPSR1 (cellular pActivity 8.15)
PD079941: NPSR1 (cellular pActivity 8.97)
NEUROPEPTIDE S: NPSR1 (cellular pActivity 9.12)
[Pro34]NPY: NPY1R (agonist)
[125I]PYY (pig): NPY1R (agonist; biochemical pActivity 9.65); NPY4R (agonist; biochemical pActivity 9.8)
SR120819A: NPY1R (antagonist; biochemical pActivity 8.4)
BMS-193885: NPY1R (antagonist; biochemical pActivity 8.48)
FR-233118: NPY1R (biochemical pActivity 4.92); NPY5R (biochemical pActivity 9.15)
WAY-341845: NPY1R (biochemical pActivity 5.21); AMPC (biochemical pActivity 5.55); NPY2R (cellular pActivity 5.09)
LRHYLNLLTRQRY-NH2: NPY1R (biochemical pActivity 6.68; cellular pActivity 6.68); NPY2R (biochemical pActivity 8.26; cellular pActivity 8.3)
[Cys-Trp-Arg-Nva-Arg-Tyr-NH2]2: NPY1R (biochemical pActivity 7.34; cellular pActivity 6.47); NPY4R (cellular pActivity 6.88)
PD079242: NPY1R (biochemical pActivity 7.44); NPY2R (biochemical pActivity 5.68)
CHEMBL329536: NPY1R (biochemical pActivity 8.93; cellular pActivity 9.12)
SR 120819A: NPY1R (biochemical pActivity 9.0)
PYY(22-36): NPY1R (cellular pActivity 6.41); NPY2R (cellular pActivity 8.24)
CHEMBL408891: NPY1R (cellular pActivity 6.66); NPY4R (cellular pActivity 7.41); NPY2R (cellular pActivity 5.98)
PD129081: NPY1R (cellular pActivity 6.92)
Sub[-Tyr-Arg-Leu-Arg-Tyr-NH2]2: NPY1R (cellular pActivity 7.37); NPY2R (cellular pActivity 6.05); NPY4R (cellular pActivity 9.07)
ICX5600055: NPY1R (cellular pActivity 9.12)
NPY-(26-36) (pig): NPY2R (agonist; biochemical pActivity 6.5)
NPY-(16-36) (pig): NPY2R (agonist; biochemical pActivity 8.2)
NPY-(20-36) (pig): NPY2R (agonist; biochemical pActivity 8.5)
NPY-(13-36): NPY2R (agonist; biochemical pActivity 8.9)
PYY-(3-36) (pig): NPY2R (agonist; biochemical pActivity 9.9)
Phe-Met-Arg-Phe, amide: NPY2R (biochemical pActivity 4.4); NPFFR2 (cellular pActivity 7.24)
ML072: NPY2R (biochemical pActivity 5.36; cellular pActivity 5.41); AMPC (biochemical pActivity 4.4)
PD243420: NPY2R (biochemical pActivity 6.43)
PD231141: NPY2R (biochemical pActivity 6.68)
